Organism: Saccharomyces cerevisiae S288C
Source: Gene Ontology annotations
Aspect: biological process
Evidence codes: IBA biological aspect of ancestor; IDA direct assay; IEA electronic annotation; IGI genetic interaction; IMP mutant phenotype

Genes annotated directly (3):
- APA1 (bifunctional AP-4-A phosphorylase/ADP sulfurylase): involved in, IDA PMID:2174863; IGI with APA2 PMID:2174863; IMP PMID:2174863; IBA; 1 more
- APA2 (bifunctional AP-4-A phosphorylase/ADP sulfurylase): involved in, IDA PMID:2174863; IGI with APA1 PMID:2174863; IMP PMID:2174863; IBA; 1 more
- HNT2 (bis(5'-adenosyl)-triphosphatase): involved in, IMP PMID:9573184

Further genes annotated to more specific terms (4):
URH1, PNP1, PRM15, CDD1

GO term: nucleoside catabolic process
The chemical reactions and pathways resulting in the breakdown of any one of a family of organic molecules consisting of a purine or pyrimidine base covalently bonded to a sugar ribose (a ribonucleoside) or deoxyribose (a deoxyribonucleoside).
Identifier: GO:0009164
Synonyms: nucleoside breakdown; nucleoside catabolism; nucleoside degradation
Parent terms: is a nucleoside metabolic process; is a nucleobase-containing small molecule catabolic process; is a glycosyl compound catabolic process
Child terms with annotated genes: purine nucleoside catabolic process (3); ribonucleoside catabolic process (4); 2'-deoxyribonucleoside catabolic process (2); pyrimidine nucleoside catabolic process (2)
